Organism: Homo sapiens
Source: Enrichr library GO Biological Process 2026
Set type: genes annotated to a Gene Ontology biological process
Resource: http://www.geneontology.org/

Genes (39):
ABCE1 ABL1 AKAP5 APBA3 ATP5IF1 BANF1 CAND1 CCAR2 CCR2 DAPK1 DTX3L EDNRB EIF4A2 FBXO5 GABBR2 GALR1 GNAI2 GNAI3 GRM2 GRM3 GSK3B HNRNPU LTB4R2 MT3 NES
NOSIP NOTCH1 NPRL2 OXA1L PARP9 PPP1R12A PRDX3 PRDX5 RD3 TIMP1 TMBIM1 TP53 XRCC1 ZFP36

Gene set: Negative Regulation of Catalytic Activity (GO:0043086)
